# positive regulation of transcription by RNA polymerase III

Organism: Canis lupus familiaris
Source: Gene Ontology annotations
Aspect: biological process
Evidence codes: IBA biological aspect of ancestor; IEA electronic annotation

Any process that activates or increases the frequency, rate or extent of transcription mediated by RNA polymerase III.

Genes annotated directly (2):
- BDP1 (B double prime 1, subunit of RNA polymerase III transcription initiation factor IIIB): involved in, IBA
- ICE2 (interactor of little elongation complex ELL subunit 2): involved in, IBA; IEA

Genes annotated directly: involved in, IEA (10):
TBP, BAZ1B, DDX21, RPTOR, MYBBP1A, BRF2, MTOR, CHD8, SF3B1, ICE1

Identifier: GO:0045945
Synonyms: positive regulation of transcription from Pol III promoter; positive regulation of transcription from RNA polymerase III promoter; up regulation of transcription from RNA polymerase III promoter; up-regulation of transcription from RNA polymerase III promoter; upregulation of transcription from RNA polymerase III promoter
Parent terms: is a regulation of transcription by RNA polymerase III; is a positive regulation of DNA-templated transcription
Regulates: positively regulates transcription by RNA polymerase III
